Organism: Canis lupus familiaris
Source: Gene Ontology annotations
Aspect: biological process
Evidence codes: IEA electronic annotation

Genes annotated directly: involved in, IEA (4):
ABCB11, ABCD1, LONP2, TYSND1

Further genes annotated to more specific terms (8):
ABCD2, ACACB, IRS2, TWIST1, MTLN, PLIN5, ETFBKMT, IRS1

GO term: regulation of fatty acid beta-oxidation
Any process that modulates the frequency, rate or extent of fatty acid bbeta-oxidation.
Identifier: GO:0031998
Parent terms: is a regulation of fatty acid oxidation; is a regulation of lipid catabolic process
Regulates: regulates fatty acid beta-oxidation
Child terms with annotated genes: negative regulation of fatty acid beta-oxidation (3); positive regulation of fatty acid beta-oxidation (7)
